Organism: Bos taurus
Source: Gene Ontology annotations
Aspect: biological process
Evidence codes: IEA electronic annotation; ISS sequence or structural similarity

Genes annotated directly (2):
- MSC (musculin): involved in, IEA
- TCF21 (transcription factor 21): involved in, ISS; IEA

GO term: branchiomeric skeletal muscle development
The process whose specific outcome is the progression of the branchiomeric skeletal muscle over time, from its formation to the mature structure. The branchiomeric muscle is derived from cranial mesoderm and controls facial expression, pharyngeal and laryngeal function, operating the jaw. The muscle begins its development with the differentiation of the muscle cells and ends with the mature muscle. Branchiomeric muscles of mammals correspond to the gill musculature of fish.
Identifier: GO:0014707
Parent terms: is a muscle organ development; is a skeletal muscle tissue development
